# mislocalized nucleus during G0

Organism: Schizosaccharomyces pombe
Source: PomBase single-locus phenotype annotations

A physical cellular phenotype in which a cell has a nucleus in an abnormal location during G0 phase. The normal location is at the midpoint of the long axis of the cell.

Genes whose perturbation gives this phenotype (1):
- pqr1 (ubiquitin-protein ligase E3): pqr1delta (deletion, microscopy) PMID:34147496

Identifier: FYPO:0007817
Synonyms: abnormal nucleus location during G0; abnormal nucleus position during G0; displaced nucleus during G0; mislocalised nucleus during G0; mislocalized nucleus during cell quiescence; mislocalized nucleus during quiescence
Parent terms: is a mislocalized nucleus
